# mitochondrial outer membrane

Organism: Candida parapsilosis CDC317
Source: Gene Ontology annotations
Aspect: cellular component
Evidence codes: IEA electronic annotation

The outer, i.e. cytoplasm-facing, lipid bilayer of the mitochondrial envelope.

Genes annotated directly (3):
- CPAR2_109260 (uncharacterized protein): located in, IEA
- CPAR2_407590 (uncharacterized protein): located in, IEA
- TOM40 (Tom40p): located in, IEA

Identifier: GO:0005741
Synonyms: mitochondrion outer membrane; outer mitochondrial membrane; outer mitochondrion membrane
Parent terms: is a mitochondrial membrane; is a organelle outer membrane
Child terms with annotated genes: cytoplasmic side of mitochondrial outer membrane (1)
